Organism: Schizosaccharomyces pombe
Source: Gene Ontology annotations
Aspect: cellular component
Evidence codes: IBA biological aspect of ancestor; IEA electronic annotation

Genes annotated directly (4):
- sec11: part of, IBA
- spc1: part of, IEA; IBA
- spc2: part of, IEA; IBA
- spc3: part of, IEA; IBA

GO term: signal peptidase complex
A protein complex that is located in the endoplasmic reticulum membrane and cleaves the signal sequence from precursor proteins following their transport out of the cytoplasmic space.
Identifier: GO:0005787
Parent terms: is a membrane protein complex; is a endoplasmic reticulum protein-containing complex; is a serine-type endopeptidase complex; part of endoplasmic reticulum membrane
